Gene set: Ovarian Diseases
Species: Homo sapiens
Database: Harmonizome dataset HuGE Navigator Gene-Phenotype Associations
Set type: phenotype
Association: gene-phenotype associations by automated GWAS curation
Measurement: genetic association by text-mining

Genes (12):
AR, BMP15, BRCA1, BRCA2, CYP17A1, CYP2C19, DNMT3L, FMR1, HLA-DRB1, IRS1, LHB, TGFB1
